Therapeutic Target Database, clinical trial target

Drugs by highest clinical status
Phase 3: Acadesine (modulator)
Phase 2: MB-11055 (modulator); Imeglimin (modulator); PXL-770; ENERGI-F701; O-304
Phase 1: IM156 (inhibitor)
Withdrawn from market: Phenformin (activator)
Investigative: 4-(3-bromopyrazolo[1,5-a]pyrimidin-6-yl)phenol (inhibitor); Debio-0930 (stimulator); TG-1022 (stimulator); Dorsomorphin (inhibitor); OSU-53; SU 6656 (inhibitor); PMID23639540C13a (inhibitor); 4,5,6,7-tetrabromo-1H-benzo[d][1,2,3]triazole (inhibitor)

Function: Catalytic subunit of AMP-activated protein kinase (AMPK), an energy sensor protein kinase that plays a key role in regulating cellular energy metabolism. In response to reduction of intracellular ATP levels, AMPK activates energy-producing pathways and inhibits energy-consuming processes: inhibits protein, carbohydrate and lipid biosynthesis, as well as cell growth and proliferation. AMPK acts via direct phosphorylation of metabolic enzymes, and by longer-term effects via phosphorylation of transcription regulators. Also acts as a regulator of cellular polarity by remodeling the actin cytoskeleton; probably by indirectly activating myosin. Regulates lipid synthesis by phosphorylating and inactivating lipid metabolic enzymes such as ACACA, ACACB, GYS1, HMGCR and LIPE; regulates fatty acid and cholesterol synthesis by phosphorylating acetyl-CoA carboxylase (ACACA and ACACB) and hormone-sensitive lipase (LIPE) enzymes, respectively. Regulates insulin-signaling and glycolysis by phosphorylating IRS1, PFKFB2 and PFKFB3. AMPK stimulates glucose uptake in muscle by increasing the translocation of the glucose transporter SLC2A4/GLUT4 to the plasma membrane, possibly by mediating phosphorylation of TBC1D4/AS160. Regulates transcription and chromatin structure by phosphorylating transcription regulators involved in energy metabolism such as CRTC2/TORC2, FOXO3, histone H2B, HDAC5, MEF2C, MLXIPL/ChREBP, EP300, HNF4A, p53/TP53, SREBF1, SREBF2 and PPARGC1A. Acts as a key regulator of glucose homeostasis in liver by phosphorylating CRTC2/TORC2, leading to CRTC2/TORC2 sequestration in the cytoplasm. In response to stress, phosphorylates 'Ser-36' of histone H2B (H2BS36ph), leading to promote transcription. Acts as a key regulator of cell growth and proliferation by phosphorylating TSC2, RPTOR and ATG1/ULK1: in response to nutrient limitation, negatively regulates the mTORC1 complex by phosphorylating RPTOR component of the mTORC1 complex and by phosphorylating and activating TSC2. In response to nutrient limitation, promotes autophagy by phosphorylating and activating ATG1/ULK1. AMPK also acts as a regulator of circadian rhythm by mediating phosphorylation of CRY1, leading to destabilize it. May regulate the Wnt signaling pathway by phosphorylating CTNNB1, leading to stabilize it. Also has tau-protein kinase activity: in response to amyloid beta A4 protein (APP) exposure, activated by CAMKK2, leading to phosphorylation of MAPT/TAU; however the relevance of such data remains unclear in vivo. Also phosphorylates CFTR, EEF2K, KLC1, NOS3 and SLC12A1.
Class: Kinase
Synonyms: AMPK; 5'-AMP-activated protein kinase
Gene: PRKAA1; PRKAB1; PRKAG1
Target: AMP-activated protein kinase (AMPK)
